Organism: Mus musculus
Source: singleCellBase
Tissue: Heart

Markers, PMID 31201182 (1):
- Crabp1 (cellular retinoic acid binding protein I)

Cell type: Cp1, Heart
Papers: A cellular atlas of Pitx2- dependent cardiac development
